# RWJ-56423

Organism: Homo sapiens
Source: Probes & Drugs

Targets (4):
- PRSS1 (serine protease 1): inhibitor; covalent; biochemical pActivity 8.09
- TPSAB1 (tryptase alpha/beta 1): biochemical pActivity 8.0
- TPSD1 (tryptase delta 1): biochemical pActivity 8.0
- TPSG1 (tryptase gamma 1): biochemical pActivity 8.0
